MP_ABNORMAL_LUNG_HYSTERESIVITY
Mus musculus, MSigDB 2026.2.Mm, Mammalian Phenotype Ontology

anomaly in the lung tissue property defined as the ratio of dissipated energy to stored energy over a respiratory cycle; it can be measured as the area enclosed by a pressure-volume loop of the lung, and is dependent on composition and microstructure of the tissue components such as the elastic connective tissue

Exact source: MP:0010950

Members (5):
Apoe, Cby1, Fstl1, Sftpc, Tpsg1
